Leber congenital amaurosis 17
Xenopus tropicalis, Alliance of Genome Resources disease annotations

A Leber congenital amaurosis that has material basis in mutation in the GDF6 gene on chromosome 8q22.

Identifier: DOID:0110217
Synonyms: LCA17
Parent terms: is a autosomal recessive disease; is a Leber congenital amaurosis
Evidence codes: IEA electronic annotation

Associated genes (1):
- gdf6 (growth differentiation factor 6): implicated via orthology, IEA based on GDF6 (Hsa)
